# negative regulation of cd4-positive, alpha-beta t cell activation

Organism: Homo sapiens
Source: Harmonizome dataset GO Biological Process Annotations
Set type: biological process
Association: gene-biological process associations from curated gene annotations
Measurement: association by literature curation

Any process that stops, prevents or reduces the frequency, rate or extent of CD4-positive, alpha-beta T cell activation. (Gene Ontology, GO_2000515)

Genes (11):
FOXP3, XCL1, JAK3, IL4, TNFSF4, BCL6, VSIR, HLX, IL4R, RC3H1, SOCS5

Link: http://amigo.geneontology.org/amigo/term/GO:2000515
